GO term: response to platelet-derived growth factor
Species: Rattus norvegicus
Database: Gene Ontology annotations
Description: Any process that results in a change in state or activity of a cell or an organism (in terms of movement, secretion, enzyme production, gene expression, etc.) as a result of a platelet-derived growth factor stimulus.
Identifier: GO:0036119
Synonyms: response to PDGF stimulus; response to platelet-derived growth factor stimulus
Parent terms: is a response to growth factor
Child terms with annotated genes: cellular response to platelet-derived growth factor stimulus (53)
Aspect: biological process
Evidence codes: IEA electronic annotation; IEP expression pattern; ISO sequence orthology; ISS sequence or structural similarity

Genes annotated directly (4):
- Ddit3 (DNA-damage inducible transcript 3): involved in, ISO
- Enpp1 (ectonucleotide pyrophosphatase/phosphodiesterase 1): involved in, ISO
- Fer (FER tyrosine kinase): involved in, ISS; IEA; ISO
- Itgb3 (integrin subunit beta 3): involved in, IEP PMID:21932665; IEA

Further genes annotated to more specific terms (52):
Coro1b, Has1, Myh9, Ccna2, Mtss2, Ccl2, Spon2, Hsp90aa1, Ptn, Gja5, Hyal1, Hdac1, Atp7a, Tlr4, Has2, Ltbp1, Fyn, Pparg, Prkce, Mir125a, Src, Ptpn1, Syap1, Pdgfrl, Notch3,
Pdgfd, Fn1, Creb1, Pdgfb, Errfi1, Mars1, Tagln, Nox1, Iqgap1, Rasa1, Tgfb1, Mapk1, Serpine1, Dnmt1, Rdx, Yes1, Slit2, Akt1, Smad3, Arpc2, Pdgfrb, Ptprd, Myc, Carmn, Gja1,
Pcsk5, Cbl
